# factor VIII deficiency

Organism: Mus musculus
Source: Alliance of Genome Resources disease annotations
Evidence codes: IEA electronic annotation; TAS traceable author statement

A hemophilia that has material basis in Factor VIII deficiency, which results in the formation of fibrin deficient clots which makes coagulation much more prolonged.

Associated genes (19):
- F8 (coagulation factor VIII): implicated, TAS (F8<tm1Kaz>) PMID:7647782; TAS (F8<tm2Kaz>) PMID:7647782; TAS (F8<tm1Kaz>) PMID:26588198; 1 more | implicated via orthology, IEA based on F8 (Hsa), F8 (Rno), f8 (Dre)
- Ifng (interferon gamma): implicated via orthology, IEA based on IFNG (Hsa)
- Plat (plasminogen activator, tissue): implicated via orthology, IEA based on PLAT (Hsa)
- Fcgr2b (Fc receptor, IgG, low affinity IIb): implicated via orthology, IEA based on FCGR2A (Hsa)
- Hmox1 (heme oxygenase 1): implicated via orthology, IEA based on HMOX1 (Hsa)
- Mthfr (methylenetetrahydrofolate reductase): implicated via orthology, IEA based on MTHFR (Hsa)
- Hc (hemolytic complement): marker via orthology, IEA based on C5 (Hsa)
- Tfpi (tissue factor pathway inhibitor): implicated via orthology, IEA based on TFPI (Hsa)
- Il10 (interleukin 10): implicated via orthology, IEA based on IL10 (Hsa)
- Cfb (complement factor B): marker via orthology, IEA based on CFB (Hsa)
- AI182371 (expressed sequence AI182371): marker via orthology, IEA based on C5 (Hsa)
- F2 (coagulation factor II): implicated via orthology, IEA based on F2 (Hsa)
- Fcgr3 (Fc receptor, IgG, low affinity III): implicated via orthology, IEA based on FCGR2A (Hsa)
- Mcfd2 (multiple coagulation factor deficiency 2): implicated via orthology, IEA based on MCFD2 (Hsa)
- C3 (complement component 3): marker via orthology, IEA based on C3 (Hsa)
- Lman1 (lectin, mannose-binding, 1): implicated via orthology, IEA based on LMAN1 (Hsa)
- Tgfb1 (transforming growth factor, beta 1): implicated via orthology, IEA based on TGFB1 (Hsa)
- H2-Aa (histocompatibility 2, class II antigen A, alpha): implicated via orthology, IEA based on HLA-DQA1 (Hsa)
- Cfp (complement factor properdin): marker via orthology, IEA based on CFP (Hsa)

Identifier: DOID:12134
Synonyms: classic hemophilia; classic hemophilia A; classic hemophilias; congenital factor 8 deficiency; congenital factor VIII deficiency; congenital factor VIII disorder
Parent terms: is a hemophilia; is a X-linked recessive disease; is a hemorrhagic disease; is a Inherited Blood Coagulation Disease; is a Coagulation Protein Disorders
Child terms with annotated genes: autosomal hemophilia A (1)
